Transcription factor: IKZF1 (IKAROS family zinc finger 1) (part 3 of 4)
Species: Homo sapiens
Database: TFLink, small- and large-scale evidence

Targets, continued:
MRPL45, MRPL46, MRPL47, MRPL48, MRPL49, MRPL50, MRPL51, MRPL52, MRPL53, MRPL54, MRPL55, MRPL9, MRPS10, MRPS11, MRPS12, MRPS14, MRPS15, MRPS16, MRPS17, MRPS18A, MRPS18B, MRPS18C, MRPS2, MRPS21, MRPS22,
MRPS23, MRPS24, MRPS25, MRPS26, MRPS27, MRPS28, MRPS30, MRPS31, MRPS33, MRPS34, MRPS35, MRPS7, MRPS9, MRRF, MRS2, MRTFA, MRTO4, MS4A1, MS4A14, MS4A15, MS4A3, MS4A6A, MS4A6E, MS4A7, MSANTD1,
MSANTD2, MSANTD3, MSANTD4, MSC, MSGN1, MSH2, MSH3, MSH4, MSH5, MSH6, MSI1, MSI2, MSL1, MSL2, MSL3, MSLNL, MSMO1, MSMP, MSN, MSR1, MSRA, MSRB1, MSRB2, MSRB3, MST1,
MST1R, MSTO1, MSX1, MT-ATP6, MT-ATP8, MT-CO1, MT-CO2, MT-CYB, MT-ND1, MT-ND3, MT-ND4, MT-ND4L, MT1F, MT1X, MT2A, MTA2, MTA3, MTAP, MTARC2, MTBP, MTCH1, MTCH2, MTCL1, MTCL2, MTCP1,
MTDH, MTERF1, MTERF2, MTERF3, MTERF4, MTF1, MTF2, MTFMT, MTFP1, MTFR1, MTFR1L, MTFR2, MTG1, MTG2, MTHFD1, MTHFD1L, MTHFD2, MTHFD2L, MTHFR, MTHFS, MTHFSD, MTIF2, MTIF3, MTLN, MTM1,
MTMR10, MTMR11, MTMR12, MTMR14, MTMR2, MTMR3, MTMR4, MTMR6, MTMR8, MTMR9, MTNAP1, MTO1, MTOR, MTPAP, MTPN, MTR, MTRES1, MTREX, MTRF1, MTRF1L, MTRFR, MTRR, MTSS1, MTSS2, MTTP,
MTUS1, MTUS2, MTX1, MTX2, MUC1, MUC12, MUC13, MUC15, MUC17, MUC19, MUC20, MUC21, MUC3A, MUC4, MUCL3, MUL1, MUS81, MUTYH, MVB12A, MVB12B, MVK, MVP, MX1, MX2, MXD1,
MXD3, MXD4, MXI1, MXRA7, MYADM, MYADML2, MYB, MYBBP1A, MYBL1, MYBPC1, MYBPC2, MYBPH, MYBPHL, MYC, MYCBP, MYCBP2, MYCL, MYD88, MYDGF, MYEOV, MYG1, MYH10, MYH11, MYH14, MYH9,
MYL11, MYL12A, MYL12B, MYL3, MYL4, MYL5, MYL6, MYL6B, MYL7, MYLIP, MYLK, MYLK3, MYLK4, MYMX, MYNN, MYO15A, MYO15B, MYO16, MYO18A, MYO18B, MYO19, MYO1A, MYO1B, MYO1C, MYO1D,
MYO1E, MYO1F, MYO1G, MYO3B, MYO5A, MYO5B, MYO5C, MYO6, MYO7A, MYO7B, MYO9A, MYO9B, MYOF, MYOG, MYOM1, MYOM2, MYOM3, MYORG, MYOZ1, MYOZ3, MYPOP, MYZAP, MZB1, MZF1, MZT2A,
MZT2B, N4BP1, N4BP2, N4BP2L1, N4BP2L2, N4BP3, NAA10, NAA11, NAA15, NAA16, NAA20, NAA25, NAA35, NAA38, NAA40, NAA50, NAA60, NAA80, NAALADL1, NAALADL2, NAB1, NAB2, NABP1, NABP2, NACA,
NACC1, NACC2, NADK, NADK2, NADSYN1, NAE1, NAF1, NAGA, NAGK, NAGLU, NAGPA, NAIF1, NAMPT, NANOS1, NANOS3, NANP, NANS, NAP1L1, NAP1L4, NAP1L5, NAPA, NAPB, NAPEPLD, NAPG, NAPRT,
NAPSA, NARF, NARS1, NARS2, NASP, NAT1, NAT10, NAT14, NAV1, NAV2, NAXD, NAXE, NBAS, NBDY, NBEA, NBEAL1, NBEAL2, NBL1, NBN, NBPF1, NBPF11, NBPF12, NBPF15, NBPF19, NBPF26,
NBPF3, NBPF9, NCALD, NCAM1, NCAPD2, NCAPD3, NCAPG, NCAPG2, NCAPH, NCAPH2, NCBP1, NCBP2, NCBP2AS2, NCBP2L, NCBP3, NCCRP1, NCDN, NCEH1, NCF2, NCF4, NCK1, NCK2, NCKAP1, NCKAP1L, NCKAP5L,
NCKIPSD, NCLN, NCMAP, NCOA1, NCOA2, NCOA3, NCOA4, NCOA5, NCOA6, NCOA7, NCOR1, NCOR2, NCR1, NCR3, NCR3LG1, NCS1, NCSTN, NDC1, NDC80, NDEL1, NDFIP1, NDFIP2, NDNF, NDRG1, NDRG2,
NDRG3, NDRG4, NDST1, NDST2, NDUFA1, NDUFA10, NDUFA11, NDUFA12, NDUFA13, NDUFA2, NDUFA3, NDUFA5, NDUFA6, NDUFA8, NDUFA9, NDUFAB1, NDUFAF1, NDUFAF2, NDUFAF3, NDUFAF4, NDUFAF5, NDUFAF6, NDUFAF7, NDUFB1, NDUFB10,
NDUFB11, NDUFB2, NDUFB3, NDUFB4, NDUFB5, NDUFB7, NDUFB8, NDUFB9, NDUFC1, NDUFC2, NDUFC2-KCTD14, NDUFS1, NDUFS2, NDUFS3, NDUFS4, NDUFS5, NDUFS6, NDUFS7, NDUFS8, NDUFV1, NDUFV2, NDUFV3, NEB, NEBL, NECAB2,
NECAB3, NECAP1, NECAP2, NECTIN1, NECTIN2, NECTIN3, NEDD1, NEDD4, NEDD4L, NEDD8, NEDD8-MDP1, NEDD9, NEIL1, NEIL2, NEK1, NEK10, NEK11, NEK2, NEK4, NEK5, NEK6, NEK7, NEK8, NEK9, NELFA,
NELFB, NELFCD, NELFE, NEMF, NEMP1, NEMP2, NENF, NEO1, NES, NET1, NETO1, NETO2, NEU1, NEU4, NEURL1, NEURL1B, NEURL2, NEURL3, NEURL4, NEUROG2, NEUROG3, NEXMIF, NEXN, NF1, NF2,
NFASC, NFAT5, NFATC1, NFATC2, NFATC2IP, NFATC3, NFATC4, NFE2, NFE2L1, NFE2L2, NFE2L3, NFIA, NFIB, NFIC, NFIL3, NFIX, NFKB1, NFKB2, NFKBIA, NFKBIB, NFKBID, NFKBIE, NFKBIL1, NFKBIZ, NFRKB,
NFS1, NFX1, NFXL1, NFYA, NFYC, NGEF, NGLY1, NGRN, NHEJ1, NHERF1, NHERF2, NHLRC2, NHLRC3, NHLRC4, NHP2, NHS, NHSL1, NHSL2, NHSL3, NIBAN1, NIBAN2, NIBAN3, NICN1, NICOL1, NID1,
NID2, NIF3L1, NIFK, NIM1K, NIN, NINJ1, NINJ2, NINL, NIP7, NIPA1, NIPA2, NIPAL1, NIPAL2, NIPAL3, NIPBL, NIPSNAP2, NIPSNAP3A, NIPSNAP3B, NIT1, NIT2, NKAIN1, NKAIN4, NKAP, NKAPD1, NKD1,
NKD2, NKG7, NKIRAS1, NKIRAS2, NKTR, NKX1-2, NKX3-1, NKX3-2, NKX6-3, NLE1, NLGN2, NLK, NLN, NLRC5, NLRP1, NLRP12, NLRP14, NLRP2, NLRP3, NLRP4, NLRP5, NLRP7, NMB, NMBR, NMD3,
NME1, NME2, NME4, NME6, NME7, NME8, NMI, NMNAT1, NMNAT2, NMRAL1, NMRK1, NMT1, NMT2, NMU, NMUR1, NNMT, NNT, NOA1, NOAZFP, NOB1, NOC2L, NOC3L, NOCT, NOD1, NOD2,
NODAL, NOL10, NOL11, NOL12, NOL3, NOL4, NOL4L, NOL6, NOL7, NOL8, NOL9, NOLC1, NOM1, NOMO3, NONO, NOP10, NOP14, NOP16, NOP2, NOP53, NOP56, NOP58, NOP9, NOPCHAP1, NOS1AP,
NOS3, NOSIP, NOSTRIN, NOTCH1, NOTCH2NLA, NOTCH4, NOTUM, NOX1, NOXA1, NOXO1, NPAS3, NPAT, NPBWR2, NPC1, NPC2, NPDC1, NPEPL1, NPEPPS, NPHP1, NPHP3, NPHP4, NPHS1, NPIPB2, NPL, NPLOC4,
NPM1, NPM2, NPM3, NPNT, NPPA, NPPC, NPR1, NPR2, NPRL2, NPRL3, NPTN, NPTXR, NPW, NPY, NPY1R, NQO1, NQO2, NR1D1, NR1D2, NR1H2, NR1H3, NR1I2, NR2C2, NR2C2AP, NR2F1,
NR2F2, NR2F6, NR3C1, NR4A1, NR4A2, NR4A3, NR5A1, NR6A1, NRARP, NRBP1, NRCAM, NRDC, NRDE2, NREP, NRF1, NRG1, NRG2, NRG4, NRIP1, NRL, NRM, NRN1, NRP1, NRP2, NRROS,
NRSN2, NRTN, NRXN2, NRXN3, NSA2, NSD2, NSD3, NSFL1C, NSG1, NSG2, NSL1, NSMAF, NSMCE1, NSMCE2, NSMCE3, NSMCE4A, NSMF, NSRP1, NSUN2, NSUN3, NSUN4, NSUN5, NSUN6, NSUN7, NT5C,
NT5C2, NT5C3A, NT5DC2, NT5DC3, NT5DC4, NT5E, NT5M, NTAN1, NTAQ1, NTF4, NTHL1, NTMT1, NTN1, NTN3, NTN4, NTNG1, NTNG2, NTRK1, NTRK2, NTSR1, NUAK1, NUAK2, NUB1, NUBP1, NUBP2,
NUBPL, NUCB1, NUCB2, NUCKS1, NUCLEOLIN, NUDC, NUDCD1, NUDCD2, NUDCD3, NUDT1, NUDT12, NUDT13, NUDT14, NUDT15, NUDT16L1, NUDT17, NUDT18, NUDT19, NUDT2, NUDT21, NUDT22, NUDT3, NUDT4, NUDT4B, NUDT5,
NUDT6, NUDT7, NUDT8, NUDT9, NUF2, NUFIP1, NUFIP2, NUGGC, NUMA1, NUMB, NUMBL, NUP107, NUP133, NUP153, NUP155, NUP160, NUP188, NUP205, NUP210, NUP210L, NUP214, NUP35, NUP37, NUP42, NUP43,
NUP50, NUP54, NUP62, NUP62CL, NUP85, NUP88, NUP93, NUP98, NUPR1, NUS1, NUSAP1, NUTF2, NUTM1, NVL, NXF1, NXN, NXNL2, NXPE3, NXPH3, NXPH4, NXT1, NXT2, NYAP1, OAF, OARD1,
OAS1, OAS2, OAS3, OASL, OAT, OAZ1, OAZ3, OBI1, OBSL1, OCA2, OCC1, OCEL1, OCIAD1, OCIAD2, OCRL, OCSTAMP, ODAD1, ODAD2, ODAD3, ODAD4, ODAPH, ODC1, ODF2, ODF2L, ODF4,
ODR4, OFD1, OGA, OGDH, OGFOD1, OGFOD2, OGFOD3, OGFR, OGFRL1, OGG1, OGN, OGT, OIP5, OIT3, OLA1, OLAH, OLFM2, OLFML2A, OLFML2B, OMA1, ONECUT1, ONECUT2, ONECUT3, OPA1, OPCML,
OPHN1, OPLAH, OPN3, OPN4, OPRL1, OPTC, OPTN, OR10D3, OR10G7, OR10S1, OR10V1, OR1N2, OR2AT4, OR4C3, OR4D1, OR4D10, OR51B4, OR51B5, OR51E1, OR52A1, OR52K1, OR52M1, OR52Z1, OR6A2, OR6J1,
OR6K6, OR6N2, OR8B4, OR8D1, OR8S1, ORAI1, ORAI2, ORAI3, ORC1, ORC2, ORC3, ORC4, ORC5, ORC6, ORMDL1, ORMDL2, ORMDL3, OS9, OSBP, OSBP2, OSBPL10, OSBPL11, OSBPL2, OSBPL3, OSBPL5,
OSBPL6, OSBPL8, OSBPL9, OSCAR, OSCP1, OSER1, OSGEP, OSGEPL1, OSGIN1, OSGIN2, OSM, OSMR, OST4, OSTC, OSTF1, OSTM1, OTOA, OTOP2, OTUB1, OTUD1, OTUD3, OTUD4, OTUD5, OTUD6B, OTUD7A,
OTUD7B, OTULIN, OTULINL, OTX1, OVOL1, OXA1L, OXCT1, OXLD1, OXNAD1, OXR1, OXSM, OXSR1, P2RX1, P2RX4, P2RX5, P2RX6, P2RX7, P2RY1, P2RY11, P2RY12, P2RY14, P2RY2, P2RY6, P2RY8, P3H1,
P3H3, P3H4, P4HA1, P4HA2, P4HB, P4HTM, PA2G4, PAAF1, PAAT, PABIR1, PABIR2, PABIR3, PABPC1, PABPC1L, PABPC4, PABPC4L, PABPN1, PACC1, PACRG, PACS1, PACS2, PACSIN1, PACSIN2, PACSIN3, PADI1,
PADI2, PADI4, PAFAH1B1, PAFAH1B2, PAFAH1B3, PAFAH2, PAH, PAICS, PAIP1, PAIP2, PAIP2B, PAK1, PAK2, PAK4, PAK6, PALB2, PALD1, PALLD, PALM, PALM2AKAP2, PALM3, PALMD, PALS1, PALS2, PAM,
PAM16, PAN2, PANK1, PANK2, PANK4, PANO1, PANX1, PAOX, PAPOLA, PAPPA, PAPSS1, PAPSS2, PAQR3, PAQR4, PAQR7, PAQR8, PARD3, PARD3B, PARD6A, PARD6B, PARG, PARK7, PARL, PARN, PARP1,
PARP10, PARP11, PARP12, PARP14, PARP2, PARP3, PARP4, PARP6, PARP8, PARP9, PARPBP, PARVB, PARVG, PASK, PATE4, PATJ, PATL1, PATL2, PATZ1, PAWR, PAX2, PAX5, PAX6, PAX9, PAXBP1,
PAXIP1, PAXX, PBDC1, PBK, PBLD, PBRM1, PBX1, PBX2, PBX3, PBX4, PC, PCBD2, PCBP2, PCBP3, PCBP4, PCCA, PCCB, PCDH1, PCDH12, PCDH15, PCDH7, PCDH9, PCDHA4, PCDHA5, PCDHB13,
PCDHB2, PCDHB7, PCDHGA11, PCDHGA12, PCDHGA9, PCDHGB2, PCDHGB7, PCDHGC3, PCED1A, PCED1B, PCF11, PCGF1, PCGF2, PCGF3, PCGF5, PCID2, PCIF1, PCK1, PCK2, PCLAF, PCM1, PCMTD1, PCMTD2, PCNA, PCNP,
PCNT, PCNX2, PCNX3, PCNX4, PCOLCE, PCSK2, PCSK4, PCSK5, PCSK7, PCSK9, PCTP, PCYOX1L, PCYT1A, PDAP1, PDCD1, PDCD10, PDCD11, PDCD1LG2, PDCD2, PDCD2L, PDCD4, PDCD6, PDCD6IP, PDCL, PDCL2,
PDCL3, PDE11A, PDE12, PDE1B, PDE2A, PDE3B, PDE4A, PDE4B, PDE4D, PDE4DIP, PDE6D, PDE6G, PDE7A, PDE8A, PDF, PDGFA, PDGFB, PDGFRA, PDGFRB, PDHB, PDHX, PDIA2, PDIA3, PDIA4, PDIA5,
PDIA6, PDIK1L, PDK1, PDK2, PDLIM1, PDLIM2, PDLIM4, PDLIM5, PDLIM7, PDP1, PDP2, PDPK1, PDRG1, PDS5A, PDS5B, PDSS1, PDSS2, PDXDC1, PDXK, PDXP, PDZD2, PDZD7, PDZD8, PDZD9, PDZK1,
PDZK1IP1, PDZRN3, PEA15, PEAK1, PEAK3, PEBP1, PEBP4, PECAM1, PECR, PEF1, PELI1, PELI2, PELI3, PEMT, PEPD, PER1, PER2, PERP, PES1, PEX1, PEX10, PEX11B, PEX11G, PEX12, PEX13,
PEX14, PEX16, PEX19, PEX2, PEX3, PEX39, PEX5, PEX5L, PEX6, PEX7, PF4V1, PFAS, PFDN1, PFDN2, PFDN4, PFDN5, PFDN6, PFKFB1, PFKFB2, PFKFB3, PFKFB4, PFKL, PFKM, PFKP, PFN1,
PFN2, PFN4, PGA3, PGAM1, PGAM5, PGAP1, PGAP2, PGAP3, PGAP4, PGAP6, PGBD1, PGBD2, PGBD3, PGBD4, PGC, PGCKA1, PGD, PGF, PGGHG, PGGT1B, PGK1, PGLS, PGLYRP3, PGLYRP4, PGM2,
PGM2L1, PGM3, PGM5, PGP, PGPEP1, PGRMC1, PGRMC2, PHACTR1, PHACTR2, PHACTR4, PHAX, PHB1, PHB2, PHC1, PHC2, PHC3, PHETA1, PHF1, PHF10, PHF11, PHF12, PHF13, PHF14, PHF19, PHF2,
PHF20L1, PHF21A, PHF23, PHF3, PHF5A, PHF6, PHF7, PHF8, PHGDH, PHIP, PHKB, PHKG1, PHKG2, PHLDA1, PHLDA2, PHLDB1, PHLDB2, PHLDB3, PHLPP1, PHLPP2, PHOSPHO1, PHOSPHO2, PHOX2A, PHPT1, PHRF1,
PHTF1, PHTF2, PHYH, PHYHD1, PHYHIPL, PHYKPL, PI16, PI4K2B, PI4KA, PI4KB, PIANP, PIAS1, PIAS2, PIAS3, PIAS4, PIBF1, PICALM, PICK1, PIDD1, PIERCE1, PIERCE2, PIEZO1, PIF1, PIGB, PIGBOS1,
PIGC, PIGF, PIGG, PIGH, PIGK, PIGL, PIGM, PIGN, PIGO, PIGP, PIGQ, PIGR, PIGS, PIGT, PIGU, PIGV, PIGW, PIGX, PIGY, PIGZ, PIH1D1, PIH1D2, PIK3AP1, PIK3C2A, PIK3C2B,
PIK3CA, PIK3CB, PIK3CD, PIK3CG, PIK3IP1, PIK3R1, PIK3R2, PIK3R3, PIK3R4, PIK3R5, PIK3R6, PIKFYVE, PILRA, PIM1, PIM2, PIM3, PIMREG, PIN1, PIN4, PINK1, PINLYP, PINX1, PIP4K2B, PIP4K2C, PIP4P1,
PIP4P2, PIP5K1A, PIP5K1B, PIP5K1C, PIP5KL1, PIPOX, PIR, PISD, PITHD1, PITPNA, PITPNB, PITPNC1, PITPNM1, PITPNM2, PITPNM3, PITRM1, PITX1, PITX3, PIWIL2, PIWIL4, PJA2, PJVK, PKD1, PKD1L2, PKD2,
PKD2L2, PKDCC, PKHD1L1, PKIB, PKIG, PKLR, PKM, PKMYT1, PKN1, PKN2, PKN3, PKNOX1, PKP2, PKP4, PLA1A, PLA2G12A, PLA2G12B, PLA2G15, PLA2G4A, PLA2G4C, PLA2G4D, PLA2G4F, PLA2G6, PLAA, PLAAT2,
PLAAT3, PLAAT4, PLAAT5, PLAC1, PLAC8, PLAC9, PLAG1, PLAGL1, PLAGL2, PLAT, PLAU, PLAUR, PLB1, PLBD1, PLBD2, PLCB1, PLCB2, PLCD1, PLCD3, PLCD4, PLCG1, PLCG2, PLCH2, PLCL1, PLCL2,
PLCXD1, PLCXD2, PLD1, PLD2, PLD3, PLD4, PLD6, PLEC, PLEK, PLEK2, PLEKHA1, PLEKHA2, PLEKHA3, PLEKHA4, PLEKHA5, PLEKHA6, PLEKHA7, PLEKHA8, PLEKHB1, PLEKHB2, PLEKHF1, PLEKHF2, PLEKHG1, PLEKHG2, PLEKHG3,
PLEKHG4, PLEKHG4B, PLEKHG5, PLEKHG6, PLEKHG7, PLEKHH1, PLEKHH2, PLEKHH3, PLEKHJ1, PLEKHM1, PLEKHM2, PLEKHM3, PLEKHO1, PLEKHO2, PLGRKT, PLIN3, PLIN4, PLK1, PLK3, PLLP, PLN, PLOD2, PLOD3, PLP2, PLPBP,
PLPP3, PLPP5, PLPP6, PLPPR2, PLPPR3, PLRG1, PLS1, PLSCR1, PLSCR2, PLTP, PLVAP, PLXDC1, PLXNA2, PLXNA4, PLXNB1, PLXNB2, PLXNC1, PLXND1, PM20D1, PMAIP1, PMCH, PMEL, PMEPA1, PMFBP1, PML,
PMM2, PMS1, PMS2, PMVK, PNCK, PNISR, PNKD, PNKP, PNMA6E, PNMT, PNN, PNO1, PNP, PNPLA1, PNPLA2, PNPLA3, PNPLA6, PNPLA7, PNPLA8, PNPO, PNPT1, PNRC1, PNRC2, POC1A, POC1B,
POC1B-GALNT4, POC5, PODN, PODNL1, POF1B, POFUT1, POFUT2, POFUT3, POFUT4, POGK, POGLUT1, POGLUT2, POGLUT3, POGZ, POLA1, POLA2, POLB, POLD1, POLD2, POLD3, POLD4, POLDIP3, POLE, POLE3, POLG,
POLH, POLI, POLK, POLL, POLM, POLN, POLQ, POLR1A, POLR1B, POLR1C, POLR1D, POLR1F, POLR1G, POLR1H, POLR2A, POLR2B, POLR2C, POLR2D, POLR2E, POLR2F, POLR2G, POLR2H, POLR2I, POLR2J, POLR2J2,
POLR2J3, POLR2K, POLR2L, POLR2M, POLR3A, POLR3B, POLR3C, POLR3D, POLR3E, POLR3F, POLR3G, POLR3GL, POLR3H, POLR3K, POLRMT, POM121, POM121C, POM121L2, POMGNT1, POMGNT2, POMK, POMP, POMZP3, PON1, PON2,
PON3, POP1, POP4, POP5, POP7, POPDC1, POPDC2, POR, PORCN, POT1, POU2AF1, POU2AF3, POU2F1, POU2F2, POU2F3, POU3F1, POU3F2, POU4F1, POU6F1, POU6F2, PPA1, PPA2, PPAN, PPARA, PPARD,
PPAT, PPCDC, PPCS, PPDPF, PPFIA1, PPFIA3, PPFIA4, PPFIBP1, PPFIBP2, PPHLN1, PPIA, PPIB, PPIC, PPIE, PPIF, PPIG, PPIH, PPIL1, PPIL2, PPIL3, PPIL4, PPIL6, PPIP5K2, PPM1B, PPM1D,
PPM1E, PPM1F, PPM1G, PPM1H, PPM1J, PPM1K, PPM1L, PPM1M, PPM1N, PPME1, PPOX, PPP1CA, PPP1CB, PPP1CC, PPP1R10, PPP1R11, PPP1R12A, PPP1R12B, PPP1R12C, PPP1R13B, PPP1R13L, PPP1R14B, PPP1R14C, PPP1R14D, PPP1R15A,
PPP1R16A, PPP1R16B, PPP1R18, PPP1R1A, PPP1R1C, PPP1R2, PPP1R21, PPP1R26, PPP1R35, PPP1R37, PPP1R3B, PPP1R3D, PPP1R3E, PPP1R3F, PPP1R42, PPP1R8, PPP1R9B, PPP2CA, PPP2CB, PPP2R1A, PPP2R1B, PPP2R2A, PPP2R2D, PPP2R3B, PPP2R3C,
PPP2R5A, PPP2R5B, PPP2R5C, PPP2R5D, PPP2R5E, PPP3CA, PPP3CB, PPP3R1, PPP4C, PPP4R1, PPP4R2, PPP4R3A, PPP4R3B, PPP4R4, PPP5C, PPP6C, PPP6R1, PPP6R2, PPP6R3, PPRC1, PPT1, PPT2, PPWD1, PQBP1, PRAC2,
PRADC1, PRAG1, PRAM1, PRAME, PRC1, PRCC, PRCD, PRCP, PRDM1, PRDM10, PRDM11, PRDM15, PRDM2, PRDM4, PRDM5, PRDM8, PRDX1, PRDX2, PRDX3, PRDX5, PRDX6, PREB, PRELID2, PRELID3A, PRELID3B,
PREP, PREPL, PREX1, PRG2, PRG3, PRH1, PRICKLE1, PRICKLE2, PRICKLE3, PRICKLE4, PRIM1, PRIM2, PRIMPOL, PRKAA1, PRKAB1, PRKAB2, PRKACA, PRKAG1, PRKAG2, PRKAR1A, PRKAR1B, PRKAR2A, PRKAR2B, PRKCA, PRKCD,
PRKCE, PRKCG, PRKCH, PRKCI, PRKCQ, PRKCSH, PRKD1, PRKD2, PRKD3, PRKDC, PRKG1, PRKG2, PRKN, PRKRA, PRKRIP1, PRLH, PRLR, PRMT1, PRMT2, PRMT2IP, PRMT3, PRMT5, PRMT6, PRMT9, PRNP,
PROB1, PROCA1, PROCR, PROKR1, PROM1, PROP1, PRORP, PROS1, PROSER1, PROSER2, PROSER3, PROX1, PROZ, PRP4K, PRPF18, PRPF19, PRPF3, PRPF31, PRPF38A, PRPF38B, PRPF39, PRPF4, PRPF40A, PRPF40B, PRPF6,
PRPS1, PRPS2, PRPSAP1, PRPSAP2, PRR11, PRR13, PRR14, PRR15, PRR16, PRR18, PRR19, PRR23C, PRR25, PRR29, PRR3, PRR4, PRR5, PRR5L, PRR7, PRR9, PRRC1, PRRC2A, PRRC2B, PRRC2C, PRRG1,
PRRG2, PRRG4, PRRT1, PRRT2, PRRT3, PRRX2, PRSS1, PRSS12, PRSS16, PRSS2, PRSS21, PRSS22, PRSS23, PRSS3, PRSS35, PRSS36, PRSS55, PRSS8, PRTFDC1, PRTG, PRUNE1, PRXL2A, PRXL2B, PRXL2C, PSAP,
PSAPL1, PSAT1, PSCA, PSD, PSD3, PSD4, PSEN1, PSEN2, PSENEN, PSIP1, PSKH1, PSMA1, PSMA2, PSMA3, PSMA4, PSMA5, PSMA6, PSMB1, PSMB10, PSMB2, PSMB3, PSMB4, PSMB5, PSMB7, PSMB8,
PSMB9, PSMC2, PSMC3, PSMC3IP, PSMC4, PSMC5, PSMC6, PSMD1, PSMD10, PSMD11, PSMD13, PSMD14, PSMD2, PSMD3, PSMD4, PSMD5, PSMD6, PSMD7, PSMD9, PSME1, PSME2, PSME3, PSME3IP1, PSMF1, PSMG1,
PSMG2, PSMG3, PSMG4, PSORS1C1, PSORS1C2, PSPC1, PSPH, PSRC1, PSTK, PSTPIP1, PSTPIP2, PTAFR, PTAR1, PTBP1, PTBP2, PTBP3, PTCD1, PTCD2, PTCD3, PTCH1, PTCRA, PTDSS1, PTDSS2, PTEN, PTER,
PTGDR2, PTGDS, PTGER2, PTGER3, PTGER4, PTGES, PTGES2, PTGES3, PTGES3L, PTGFRN, PTGIR, PTGIS, PTGR1, PTGR2, PTGR3, PTGS1, PTGS2, PTH1R, PTH2, PTHLH, PTK2, PTK2B, PTK6, PTK7, PTMA,
PTMS, PTOV1, PTP4A1, PTP4A2, PTP4A3, PTPA, PTPDC1, PTPN1, PTPN11, PTPN12, PTPN13, PTPN14, PTPN18, PTPN2, PTPN21, PTPN22, PTPN23, PTPN4, PTPN6, PTPN7, PTPN9, PTPRA, PTPRB, PTPRC, PTPRCAP,
PTPRD, PTPRE, PTPRF, PTPRG, PTPRH, PTPRJ, PTPRK, PTPRN2, PTPRO, PTPRS, PTPRU, PTRH1, PTRH2, PTRHD1, PTS, PTTG1, PTTG1IP, PUDP, PUM1, PUM2, PUM3, PURA, PURB, PURG, PUS1,
PUS10, PUS3, PUS7, PUS7L, PVR, PVRIG, PWP1, PWWP2A, PWWP3A, PXDC1, PXK, PXMP2, PXMP4, PXN, PXT1, PYCARD, PYCR1, PYCR2, PYCR3, PYGB, PYGL, PYGM, PYGO2, PYM1, PYROXD1,
PYROXD2, PYURF, QARS1, QKI, QNG1, QPCT, QPCTL, QPRT, QRICH1, QRSL1, QSER1, QSOX1, QSOX2, QTGAL, QTMAN, QTRT1, QTRT2, R3HCC1, R3HDM1, R3HDM2, R3HDM4, RAB10, RAB11A, RAB11B, RAB11FIP1,
RAB11FIP4, RAB11FIP5, RAB12, RAB13, RAB14, RAB17, RAB18, RAB19, RAB1A, RAB1B, RAB20, RAB21, RAB22A, RAB23, RAB26, RAB27A, RAB28, RAB29, RAB2B, RAB30, RAB31, RAB33A, RAB33B, RAB34, RAB35,
RAB37, RAB39A, RAB3A, RAB3C, RAB3D, RAB3GAP1, RAB3GAP2, RAB3IL1, RAB3IP, RAB40B, RAB40C, RAB42, RAB43, RAB44, RAB4B, RAB5A, RAB5B, RAB5C, RAB5IF, RAB6A, RAB6B, RAB6D, RAB7A, RAB7B, RAB8A,
RAB8B, RAB9A, RABAC1, RABEP1, RABEP2, RABEPK, RABGAP1L, RABGEF1, RABGGTA, RABGGTB, RABIF, RABL2A, RABL3, RAC1, RAC2, RAC3, RACGAP1, RACK1, RAD1, RAD18, RAD21, RAD23A, RAD23B, RAD50, RAD51,
RAD51AP1, RAD51B, RAD51C, RAD51D, RAD52, RAD54B, RAD54L, RAD54L2, RAD9A, RAD9B, RADIL, RADX, RAE1, RAF1, RAG1, RAG2, RAI1, RAI14, RALA, RALB, RALBP1, RALGAPA1, RALGAPB, RALGDS, RALGPS1,
RALY, RAMAC, RAMP1, RAMP2, RAN, RANBP10, RANBP2, RANBP3, RANBP6, RANBP9, RANGAP1, RANGRF, RAP1A, RAP1B, RAP1GAP, RAP1GAP2, RAP1GDS1, RAP2A, RAP2B, RAP2C, RAPGEF1, RAPGEF2, RAPGEF3, RAPGEF4, RAPGEF5,
RAPGEF6, RAPGEFL1, RAPH1, RARA, RARG, RARS1, RARS2, RASA1, RASA2, RASAL2, RASAL3, RASD2, RASGEF1A, RASGEF1B, RASGRF1, RASGRF2, RASGRP2, RASGRP3, RASGRP4, RASIP1, RASL10B, RASL11A, RASSF1, RASSF2, RASSF3,
RASSF4, RASSF5, RASSF6, RASSF7, RAVER1, RB1, RB1CC1, RBAK, RBAK-RBAKDN, RBBP4, RBBP5, RBBP6, RBBP7, RBBP8, RBBP9, RBCK1, RBFOX2, RBFOX3, RBIS, RBKS, RBL1, RBL2, RBM10, RBM12B, RBM14,
RBM15, RBM15B, RBM17, RBM18, RBM19, RBM22, RBM23, RBM25, RBM27, RBM28, RBM3, RBM33, RBM34, RBM38, RBM39, RBM4, RBM42, RBM43, RBM45, RBM47, RBM48, RBM4B, RBM6, RBM7, RBM8A,
RBMS1, RBMS2, RBMS3, RBMXL1, RBP2, RBP5, RBPJ, RBPMS, RBX1, RC3H1, RC3H2, RCAN1, RCAN3, RCBTB1, RCBTB2, RCC1, RCC1L, RCC2, RCE1, RCHY1, RCL1, RCN1, RCN2, RCOR1, RCOR2,
RCOR3, RCSD1, RD3L, RDH10, RDH11, RDH12, RDH13, RDH14, RDH5, RDM1, RDX, REC8, RECQL, RECQL4, RECQL5, REEP2, REEP3, REEP4, REEP5, REL, RELA, RELB, RELCH, RELL1, RELL2,
RELN, RELT, REM2, RENBP, REPIN1, REPS1, RER1, RERE, RERG, RERGL, RESF1, REST, RETREG2, RETREG3, RETSAT, REV1, REV3L, REX1BD, REXO2, REXO4, REXO5, RFC1, RFC2, RFC3, RFC4,
RFC5, RFESD, RFFL, RFK, RFLNA, RFNG, RFTN1, RFWD3, RFX1, RFX2, RFX3, RFX5, RFX7, RFX8, RFXANK, RFXAP, RGCC, RGL1, RGL2, RGL4, RGMA, RGMB, RGP1, RGPD8, RGS1,
RGS10, RGS12, RGS14, RGS16, RGS19, RGS20, RGS3, RGS4, RGS5, RGS6, RGS8, RGS9, RGS9BP, RHAG, RHBDD1, RHBDD2, RHBDD3, RHBDF1, RHBDF2, RHBDL1, RHBDL3, RHCE, RHD, RHEB, RHEX,
RHNO1, RHOBTB1, RHOBTB2, RHOBTB3, RHOC, RHOD, RHOF, RHOG, RHOH, RHOJ, RHOQ, RHOT1, RHOT2, RHOV, RHPN1, RHPN2, RIC1, RIC3, RIC8A, RIC8B, RICTOR, RIDA, RIF1, RIGI, RIIAD1,
RILP, RILPL1, RILPL2, RIMBP3, RIMKLB, RIMOC1, RIMS2, RIMS3, RIN2, RIN3, RING1, RINL, RINT1, RIOK1, RIOK2, RIOK3, RIOX1, RIPK1, RIPK2, RIPK3, RIPOR1, RIPOR2, RIPOR3, RIT1, RLBP1,
RLF, RLIM, RMC1, RMDN1, RMDN2, RMDN3, RMI1, RMI2, RMND1, RMND5A, RMND5B, RMP64, RNASE1, RNASE11, RNASE12, RNASE4, RNASE6, RNASE8, RNASEH1, RNASEH2A, RNASEH2B, RNASEK, RNASEK-C17orf49, RNASEL, RNASET2,
RND1, RND2, RND3, RNF103, RNF11, RNF111, RNF114, RNF115, RNF121, RNF122, RNF123, RNF125, RNF126, RNF13, RNF130, RNF135, RNF139, RNF14, RNF144A, RNF144B, RNF145, RNF146, RNF149, RNF150, RNF152,
RNF157, RNF166, RNF167, RNF168, RNF17, RNF170, RNF180, RNF181, RNF182, RNF183, RNF185, RNF186, RNF187, RNF19A, RNF19B, RNF20, RNF207, RNF212, RNF212B, RNF213, RNF214, RNF215, RNF216, RNF217, RNF220,
RNF224, RNF225, RNF227, RNF24, RNF25, RNF26, RNF31, RNF32, RNF34, RNF38, RNF4, RNF40, RNF41, RNF43, RNF44, RNF5, RNF6, RNF7, RNFT1, RNFT2, RNGTT, RNH1, RNLS, RNPC3, RNPEP,
RNPEPL1, RNPS1, RO60, ROBO1, ROBO2, ROBO3, ROBO4, ROCK1, ROCK2, ROGDI, ROM1, ROPN1L, ROR1, ROR2, RORA, RORB, RP1L1, RP2, RP9, RPA1, RPA2, RPA3, RPAIN, RPAP1, RPAP3,
RPF1, RPF2, RPGR, RPGRIP1, RPGRIP1L, RPH3AL, RPIA, RPL10, RPL10A, RPL10L, RPL11, RPL12, RPL13, RPL13A, RPL15, RPL17, RPL17-C18orf32, RPL18, RPL19, RPL21, RPL22, RPL22L1, RPL23, RPL23A, RPL24,
RPL26, RPL26L1, RPL27, RPL27A, RPL28, RPL29, RPL3, RPL30, RPL31, RPL32, RPL34, RPL35, RPL35A, RPL36, RPL36A, RPL36A-HNRNPH2, RPL36AL, RPL37, RPL37A, RPL38, RPL39, RPL39L, RPL4, RPL41, RPL5,
RPL6, RPL7, RPL7A, RPL7L1, RPL8, RPL9, RPLP0, RPLP1, RPLP2, RPN1, RPN2, RPP14, RPP21, RPP25L, RPP38, RPP40, RPRD1B, RPRD2, RPRM, RPS10, RPS10-NUDT3, RPS11, RPS12, RPS13, RPS14,
RPS15, RPS15A, RPS16, RPS17, RPS18, RPS19, RPS2, RPS20, RPS21, RPS23, RPS24, RPS25, RPS26, RPS27, RPS27A, RPS27L, RPS28, RPS29, RPS3, RPS3A, RPS4X, RPS6, RPS6KA1, RPS6KA2, RPS6KA3,
RPS6KA4, RPS6KA5, RPS6KB1, RPS6KB2, RPS6KC1, RPS6KL1, RPS7, RPS8, RPS9, RPSA, RPTOR, RPUSD1, RPUSD2, RPUSD3, RPUSD4, RRAD, RRAGA, RRAGB, RRAGC, RRAGD, RRAS, RRAS2, RRBP1, RREB1, RRM1,
RRM2, RRM2B, RRN3, RRP1, RRP12, RRP15, RRP1B, RRP36, RRP7A, RRP8, RRP9, RRS1, RSAD1, RSAD2, RSBN1, RSBN1L, RSF1, RSL1D1, RSL24D1, RSPH1, RSPH14, RSPH3, RSPH4A, RSPH6A, RSPO1,
RSPO2, RSPRY1, RSRC1, RSRC2, RSRP1, RSU1, RTBDN, RTCA, RTCB, RTEL1, RTEL1-TNFRSF6B, RTF1, RTF2, RTKN, RTKN2, RTL1, RTL10, RTL3, RTL9, RTN1, RTN2, RTN3, RTN4, RTN4IP1, RTN4R,
RTN4RL1, RTN4RL2, RTP3, RTP4, RTP5, RTTN, RUBCN, RUBCNL, RUFY1, RUFY2, RUFY3, RUFY4, RUMY1, RUMY2, RUNDC1, RUNDC3A, RUNX1, RUNX1T1, RUNX2, RUNX3, RUSC1, RUSC2, RUSF1, RUVBL1, RUVBL2,
RWDD1, RWDD2B, RWDD3, RWDD4, RXFP4, RXRA, RXRB, RXRG, RXYLT1, RYBP, RYK, RYR1, RYR3, S100A1, S100A10, S100A11, S100A13, S100A16, S100A2, S100A3, S100A4, S100A5, S100A6, S100A9, S100P,
S100PBP, S100Z, S1PR1, S1PR5, SAA1, SAA2, SAA2-SAA4, SAAL1, SACK1A, SACK1E, SACK1F, SACK1G, SACK1H, SACM1L, SAE1, SAFB, SAFB2, SAG, SAGE1, SALL2, SAMD10, SAMD11, SAMD12, SAMD13, SAMD14,
SAMD3, SAMD4B, SAMD7, SAMD8, SAMD9, SAMD9L, SAMHD1, SAMM50, SAMTOR, SANBR, SAP130, SAP18, SAP30, SAP30BP, SAP30L, SAPCD2, SAR1A, SAR1B, SARAF, SARS1, SARS2, SART1, SART3, SASH3, SASS6,
SAT1, SATB1, SATB2, SATL1, SAV1, SAXO1, SAXO2, SAXO4, SAXO5, SAYSD1, SBDS, SBF2, SBK1, SBK2, SBK3, SBNO1, SBNO2, SC5D, SCAF1, SCAF11, SCAF4, SCAF8, SCAI, SCAMP1, SCAMP2,
SCAMP3, SCAMP4, SCAMP5, SCAND1, SCAND3, SCAP, SCARB1, SCARB2, SCARF1, SCD, SCD5, SCFD1, SCFD2, SCG3, SCG5, SCGB1A1, SCGB1C1, SCGN, SCHIP1, SCIMP, SCIN, SCLT1, SCLY, SCMH1, SCML1,
SCML2, SCML4, SCN10A, SCN1B, SCN3A, SCN3B, SCN4B, SCN5A, SCN7A, SCN8A, SCN9A, SCNM1, SCNN1B, SCNN1D, SCO1, SCO2, SCOC, SCP2, SCPEP1, SCRIB, SCRN2, SCRN3, SCRT2, SCT, SCUBE1,
SCYGR3, SCYGR4, SCYL1, SCYL2, SCYL3, SDAD1, SDC1, SDC2, SDC3, SDC4, SDCBP, SDCBP2, SDCCAG8, SDE2, SDF2, SDF2L1, SDF4, SDHA, SDHAF3, SDHAF4, SDHD, SDK1, SDK2, SDR39U1, SDR42E2,
SDR9C7, SDS, SDSL, SEC11A, SEC13, SEC14L1, SEC14L2, SEC14L5, SEC16A, SEC16B, SEC22B, SEC22C, SEC23A, SEC23B, SEC23IP, SEC24A, SEC24B, SEC24C, SEC24D, SEC31A, SEC31B, SEC61A1, SEC61A2, SEC61G, SEC62,
SEC63, SECISBP2, SECISBP2L, SECTM1, SEH1L, SEL1L, SEL1L3, SELENBP1, SELENOH, SELENOI, SELENOM, SELENON, SELENOP, SELENOS, SELENOT, SELENOV, SELENOW, SELL, SELPLG, SEM1, SEMA3A, SEMA3B, SEMA3C, SEMA3D, SEMA3E,
SEMA4A, SEMA4B, SEMA4C, SEMA4D, SEMA6A, SEMA6B, SEMA6C, SEMA6D, SEMA7A, SENP1, SENP2, SENP3, SENP5, SENP6, SENP7, SENP8, SEPHS1, SEPHS2, SEPSECS, SEPTIN1, SEPTIN10, SEPTIN11, SEPTIN2, SEPTIN4, SEPTIN6,
SEPTIN7, SEPTIN8, SEPTIN9, SERAC1, SERBP1, SERF2, SERINC1, SERINC3, SERINC5, SERP1, SERPINB1, SERPINB6, SERPINB8, SERPINC1, SERPINE1, SERPINE2, SERPINF1, SERPING1, SERPINH1, SERPINI1, SERTAD1, SERTAD2, SERTAD3, SESN1, SESN2,
SESN3, SESTD1, SET, SETBP1, SETD1A, SETD1B, SETD3, SETD4, SETD5, SETD7, SETD9, SETDB1, SETDB2, SETMAR, SEZ6, SEZ6L, SEZ6L2, SF1, SF3A2, SF3A3, SF3B1, SF3B2, SF3B3, SF3B4, SF3B6,
SFI1, SFMBT1, SFMBT2, SFN, SFR1, SFRP4, SFRP5, SFSWAP, SFT2D1, SFT2D2, SFT2D3, SFTA2, SFTA3, SFTPA2, SFTPB, SFXN1, SFXN2, SFXN4, SFXN5, SGF29, SGK1, SGK2, SGK3, SGMS1, SGO1,
SGO2, SGPL1, SGPP1, SGPP2, SGSH, SGSM2, SGTA, SGTB, SH2B1, SH2B2, SH2B3, SH2D2A, SH2D3A, SH2D3C, SH2D4A, SH2D4B, SH2D5, SH2D6, SH2D7, SH3BGR, SH3BGRL, SH3BGRL2, SH3BGRL3, SH3BP1, SH3BP2,
SH3BP4, SH3BP5, SH3BP5L, SH3GL1, SH3GL3, SH3GLB1, SH3GLB2, SH3KBP1, SH3PXD2B, SH3RF1, SH3RF2, SH3RF3, SH3TC1, SH3YL1, SHANK2, SHANK3, SHARPIN, SHB, SHBG, SHC1, SHC2, SHC4, SHD, SHF, SHFL,
SHISA4, SHISA5, SHISA8, SHISAL2A, SHKBP1, SHLD1, SHLD2, SHMT1, SHMT2, SHOC2, SHOX2, SHPRH, SHQ1, SHROOM1, SHROOM3, SIAE, SIAH1, SIAH2, SIDT1, SIDT2, SIGIRR, SIGLEC12, SIGLEC14, SIGLEC15, SIGLEC5,
SIGLEC6, SIGLECL1, SIK3, SIKE1, SIL1, SIN3A, SIN3B, SINHCAF, SIPA1, SIPA1L1, SIPA1L3, SIRPA, SIRPB1, SIRPG, SIRT1, SIRT2, SIRT3, SIRT4, SIRT5, SIRT6, SIRT7, SIVA1, SIX3, SIX4, SIX5,
SKA1, SKA2, SKA3, SKAP1, SKAP2, SKIC2, SKIC3, SKIC8, SKIDA1, SKIL, SKP1, SKP2, SLA, SLA2, SLAIN1, SLAIN2, SLAMF1, SLAMF7, SLAMF8, SLAMF9, SLBP, SLC10A1, SLC10A3, SLC10A4, SLC10A7,
SLC11A2, SLC12A2, SLC12A4, SLC12A5, SLC12A6, SLC12A8, SLC12A9, SLC13A3, SLC13A5, SLC14A2, SLC15A2, SLC15A3, SLC15A4, SLC16A1, SLC16A13, SLC16A14, SLC16A3, SLC16A5, SLC16A6, SLC16A7, SLC16A9, SLC17A2, SLC17A5, SLC17A7, SLC18A1
